Gene set: RERF-LC-Sq1
Species: Homo sapiens
Database: Harmonizome dataset Sanger Dependency Map Cancer Cell Line Proteomics
Description: cell line derived from Squamous Cell Lung Carcinoma Tumour (Cell Model Passports, SIDM00354)
Link: https://cellmodelpassports.sanger.ac.uk/passports/SIDM00354
Set type: cell line
Association: gene-cell line associations by differential expression of genes across cell lines
Measurement: protein expression by mass spectrometry

Higher abundance (100):
ABCC1 ABCF3 ACTL6A ADH7 AK5 AKR1B10 AKR1C1 AKR1C3 AKR1D1 ALDH3A1 AP4S1 ATG5 ATP2B1 CBR1 CBR3 CCDC134 CES1 CHCHD6 CMC2 CREG1 CSNK1A1 DCUN1D1 DDX49 DIP2B DLD
DNAJC19 DNAJC2 DYNLL1 EHBP1L1 EIF4G1 EPHX1 ERC2 ERICH5 FAM114A2 FBP1 FBXO22 FNBP1 FXR1 FXYD3 GCLC GCLM GNB4 GPALPP1 GPC1 GSTM2 GSTM3 HAUS6 HMG20A HOOK1 HSD3B1
IGF1R ISLR2 ITM2B KLF16 KRT17 KRT6A MANBAL MCCC1 ME1 MED24 MESTP1 MFN1 MICU2 MIR513A1 MNX1 NAMPT NFYB NKAP OTUD4 PC PGD POR PRKAR2B PRPF38B RAB33B
RFT1 RIF1 S100A2 SCPEP1 SFXN1 SLC1A5 SLC27A1 SLC3A2 SRGAP2 SRXN1 STARD7 TAS2R13 TBL1XR1 TELO2 TMEM167A TP63 TRIM4 TRPV2 TXNRD1 UGDH URB1 USP28 VDAC3 ZBTB21 ZFR

Lower abundance (99):
CAPZA2, ARFRP1, SLC9A1, KDM5B, HAUS8, STX4, RP2, PHACTR4, ARSA, RPS6KB1, PIKFYVE, ALDH1B1, ZNF579, PLSCR1, PLD2, NFATC2IP, ERCC5, ALG1, GLIPR2, HNRNPH2, WAC, PTPRJ, ZNF512B, EPHA4, OPTN,
CDCA2, KIAA2013, HID1, COMMD9, TPP1, BTN2A1, ZWILCH, STK4, SACK1F, WDR17, PPOX, RBPMS, RAB11FIP1, TMEM98, PI4K2B, PDE4DIP, IGFBP5, CD300E, LRSAM1, LRRC20, ACAA2, USP9X, SNTB1, PBXIP1, GMPR2,
RBM15B, TEX14, CWC15, VPS13C, MDP1, CTTNBP2NL, OTUD7B, RPS6KA1, ILK, COG3, LAMB1, MSI1, DLGAP4, MYEF2, SSH3, SMTN, CEP85, GIPC2, PLCB4, DCAF8, TBC1D23, RSRC1, NAPRT, HSBP1, ARMCX4,
CNPY2, FUNDC2, ABTB3, FPGS, PEX3, TYMP, RBBP6, NF2, M6PR, YIPF1, ITSN2, CRELD2, HBB, MAP2K3, SSBP1, RIC8A, LOC105375357, IL1RAP, TRIQK, ITGA1, PDK1, PCID2, CHTOP, NDC80
